Organism: Homo sapiens
Source: TFLink, small-scale evidence

Targets (3):
- BCL2 (BCL2 apoptosis regulator): inferred by curator [TRRUST]; PMID 21729534, 29087512
- CASP3 (caspase 3): inferred by curator [TRRUST]; PMID 21729534, 29087512
- PRKN (parkin RBR E3 ubiquitin protein ligase): inferred by curator [TRRUST]; PMID 29087512, 15963499

Transcription factor: SIM2 (SIM bHLH transcription factor 2)
